Organism: Mus musculus
Source: Mouse Genome Informatics, Mammalian Phenotype annotations of single-gene genotypes

Genes whose perturbation gives this phenotype (9):
- Ctnnbip1 (catenin beta interacting protein 1): Ctnnbip1<tm1Taki>/Ctnnbip1<tm1Taki> PMID:15148409
- Eya1 (EYA transcriptional coactivator and phosphatase 1): Eya1<tm1Rilm>/Eya1<tm1Rilm> PMID:10471511
- Mks1 (MKS transition zone complex subunit 1): Mks1<krc>/Mks1<krc> PMID:19776033
- Pgap1 (post-GPI attachment to proteins 1): Pgap1<tm1Osb>/Pgap1<tm1Osb> PMID:17711852
- Psph (phosphoserine phosphatase): Psph<tm1a(EUCOMM)Hmgu>/Psph<tm1a(EUCOMM)Hmgu>
- Otx2 (orthodenticle homeobox 2): Otx2<tm2(Otx1)Sia>/Otx2<tm2(Otx1)Sia> PMID:9895322
- Tfap2a (transcription factor AP-2, alpha): Tfap2a<tm1Will>/Tfap2a<tm1Will> PMID:8622766
- Dkk1 (dickkopf WNT signaling pathway inhibitor 1): Dkk1<tm1Lmgd>/Dkk1<tm1Lmgd> PMID:11702953
- Ctnnb1 (catenin beta 1): Ctnnb1<tm1.2Wvv>/Ctnnb1<tm1.2Wvv> PMID:21307168

Phenotype: absent maxilla
missing the upper bony framework of the mouth where the superior teeth are held
Identifier: MP:0004539
Synonyms: absence of upper jaw; absent upper jaw; agenesis of the maxilla; agenesis of the upper jaw bone; aplasia of the maxilla; aplasia of the upper jaw bone
Parent terms: is a abnormal maxilla morphology; is a agnathia; is a decreased facial bone number
